Organism: Rattus norvegicus
Source: miEAA, GO Annotations indirect mature

microRNAs (12):
rno-miR-223-3p, rno-miR-1-3p, rno-miR-200b-5p, rno-miR-200c-5p, rno-miR-200a-5p, rno-miR-99b-5p, rno-miR-100-5p, rno-miR-206-3p, rno-miR-320-3p, rno-miR-383-5p, rno-miR-99a-5p, rno-miR-30a-3p

microRNA set: negative regulation of interleukin-1 beta production (GO:0032691)
